Organism: Canis lupus familiaris
Source: Gene Ontology annotations
Aspect: molecular function
Evidence codes: IEA electronic annotation

Genes annotated directly (1):
- HINT2 (histidine triad nucleotide binding protein 2): enables, IEA

GO term: adenosine 5'-monophosphoramidase activity
Catalysis of the reaction: adenosine 5'-monophosphoramidate + H2O = AMP + NH4+. Other substrates include AMP-morpholidate, AMP-N-alanine methyl ester and AMP-alpha-acetyl lysine methyl ester.
Identifier: GO:0043530
Synonyms: adenosine 5' monophosphoramidase activity; adenosine 5'-monophosphoramidate hydrolase activity
Parent terms: is a hydrolase activity, acting on carbon-nitrogen (but not peptide) bonds, in linear amides
